Compound: GSK2177277A
Species: Homo sapiens
Database: Probes & Drugs

Targets (99):
- AAK1 (AP2 associated kinase 1): inhibitor; biochemical pActivity 7.19
- ACVR1 (activin A receptor type 1): inhibitor; biochemical pActivity 6.22
- AURKB (aurora kinase B): inhibitor; biochemical pActivity 6.43
- AXL (AXL receptor tyrosine kinase): inhibitor; biochemical pActivity 6.6
- BMP2K (BMP2 inducible kinase): inhibitor; biochemical pActivity 7.63
- BMPR2 (bone morphogenetic protein receptor type 2): inhibitor; biochemical pActivity 6.29
- CAMK4 (calcium/calmodulin dependent protein kinase IV): inhibitor; biochemical pActivity 5.92
- CDC42BPA (CDC42 binding protein kinase alpha): inhibitor; biochemical pActivity 5.9
- CDC42BPB (CDC42 binding protein kinase beta): inhibitor; biochemical pActivity 6.59
- CDC42BPG (CDC42 binding protein kinase gamma): inhibitor; biochemical pActivity 6.92
- CDC7 (cell division cycle 7): inhibitor; biochemical pActivity 7.84
- CDK10 (cyclin dependent kinase 10): inhibitor; biochemical pActivity 7.5
- CDK16 (cyclin dependent kinase 16): inhibitor; biochemical pActivity 7.5
- CDK17 (cyclin dependent kinase 17): inhibitor; biochemical pActivity 5.86
- CDK2 (cyclin dependent kinase 2): inhibitor; biochemical pActivity 6.32
- CDK4 (cyclin dependent kinase 4): inhibitor; biochemical pActivity 5.8
- CDK5 (cyclin dependent kinase 5): inhibitor; biochemical pActivity 5.89
- CHEK1 (checkpoint kinase 1): inhibitor; biochemical pActivity 6.78
- COX5A (cytochrome c oxidase subunit 5A): inhibitor; biochemical pActivity 5.88
- CSNK1A1 (casein kinase 1 alpha 1): inhibitor; biochemical pActivity 6.83
- CSNK1D (casein kinase 1 delta): inhibitor; biochemical pActivity 6.97
- CSNK1E (casein kinase 1 epsilon): inhibitor; biochemical pActivity 6.56
- CSNK1G1 (casein kinase 1 gamma 1): inhibitor; biochemical pActivity 6.05
- CSNK1G3 (casein kinase 1 gamma 3): inhibitor; biochemical pActivity 6.22
- CSNK2A1 (casein kinase 2 alpha 1): inhibitor; biochemical pActivity 6.53
- CSNK2A2 (casein kinase 2 alpha 2): inhibitor; biochemical pActivity 6.95
- CSNK2A3 (casein kinase 2 alpha 3): inhibitor; biochemical pActivity 6.53
- EPHA5 (EPH receptor A5): inhibitor; biochemical pActivity 5.77
- FER (FER tyrosine kinase): inhibitor; biochemical pActivity 6.29
- FLT3 (fms related receptor tyrosine kinase 3): inhibitor; biochemical pActivity 6.43
- FLT4 (fms related receptor tyrosine kinase 4): inhibitor; biochemical pActivity 6.25
- GAK (cyclin G associated kinase): inhibitor; biochemical pActivity 6.23
- GSK3A (glycogen synthase kinase 3 alpha): inhibitor; biochemical pActivity 7.52
- GSK3B (glycogen synthase kinase 3 beta): inhibitor; biochemical pActivity 7.3
- HCK (HCK proto-oncogene, Src family tyrosine kinase): inhibitor; biochemical pActivity 5.86
- JAK2 (Janus kinase 2): inhibitor; biochemical pActivity 7.92
- LATS1 (large tumor suppressor kinase 1): inhibitor; biochemical pActivity 7.0
- LYN (LYN proto-oncogene, Src family tyrosine kinase): inhibitor; biochemical pActivity 6.03
- MAP2K2 (mitogen-activated protein kinase kinase 2): inhibitor; biochemical pActivity 5.6
- MAP2K3 (mitogen-activated protein kinase kinase 3): inhibitor; biochemical pActivity 5.81
- MAP2K5 (mitogen-activated protein kinase kinase 5): inhibitor; biochemical pActivity 6.99
- MAP3K11 (mitogen-activated protein kinase kinase kinase 11): inhibitor; biochemical pActivity 6.52
- MAP3K2 (mitogen-activated protein kinase kinase kinase 2): inhibitor; biochemical pActivity 6.05
- MAP4K1 (mitogen-activated protein kinase kinase kinase kinase 1): inhibitor; biochemical pActivity 7.47
- MAP4K2 (mitogen-activated protein kinase kinase kinase kinase 2): inhibitor; biochemical pActivity 6.76
- MAP4K3 (mitogen-activated protein kinase kinase kinase kinase 3): inhibitor; biochemical pActivity 6.92
- MAP4K5 (mitogen-activated protein kinase kinase kinase kinase 5): inhibitor; biochemical pActivity 7.34
- MARK2 (microtubule affinity regulating kinase 2): inhibitor; biochemical pActivity 6.98
- MARK3 (microtubule affinity regulating kinase 3): inhibitor; biochemical pActivity 7.12
- MARK4 (microtubule affinity regulating kinase 4): inhibitor; biochemical pActivity 7.17
- MELK (maternal embryonic leucine zipper kinase): inhibitor; biochemical pActivity 6.9
- MERTK (MER proto-oncogene, tyrosine kinase): inhibitor; biochemical pActivity 6.74
- MST1R (macrophage stimulating 1 receptor): inhibitor; biochemical pActivity 5.77
- MYLK3 (myosin light chain kinase 3): inhibitor; biochemical pActivity 6.17
- NUAK1 (NUAK family kinase 1): inhibitor; biochemical pActivity 8.69
- NUAK2 (NUAK family kinase 2): inhibitor; biochemical pActivity 7.87
- PAK4 (p21 (RAC1) activated kinase 4): inhibitor; biochemical pActivity 7.13
- PAK6 (p21 (RAC1) activated kinase 6): inhibitor; biochemical pActivity 5.94
- PDGFRB (platelet derived growth factor receptor beta): inhibitor; biochemical pActivity 7.74
- PHKG2 (phosphorylase kinase catalytic subunit gamma 2): inhibitor; biochemical pActivity 6.37
- PIK3CG (phosphatidylinositol-4,5-bisphosphate 3-kinase catalytic subunit gamma): inhibitor; biochemical pActivity 6.17
- PIP4K2C (phosphatidylinositol-5-phosphate 4-kinase type 2 gamma): inhibitor; biochemical pActivity 5.67
- PKN1 (protein kinase N1): inhibitor; biochemical pActivity 6.87
- PKN2 (protein kinase N2): inhibitor; biochemical pActivity 6.98
- PKN3 (protein kinase N3): inhibitor; biochemical pActivity 5.96
- PLK4 (polo like kinase 4): inhibitor; biochemical pActivity 6.47
- PRKAA1 (protein kinase AMP-activated catalytic subunit alpha 1): inhibitor; biochemical pActivity 6.46
- PRKAA2 (protein kinase AMP-activated catalytic subunit alpha 2): inhibitor; biochemical pActivity 7.86
- PRKAG1 (protein kinase AMP-activated non-catalytic subunit gamma 1): inhibitor; biochemical pActivity 7.16
- PRKCA (protein kinase C alpha): inhibitor; biochemical pActivity 6.42
- PRKCB (protein kinase C beta): inhibitor; biochemical pActivity 5.75
- PRKCD (protein kinase C delta): inhibitor; biochemical pActivity 6.66
- PRKCQ (protein kinase C theta): inhibitor; biochemical pActivity 5.77
- PRKD2 (protein kinase D2): inhibitor; biochemical pActivity 6.95
- PRKD3 (protein kinase D3): inhibitor; biochemical pActivity 7.18
- PRKX (protein kinase cAMP-dependent X-linked catalytic subunit): inhibitor; biochemical pActivity 6.05
- PTK2 (protein tyrosine kinase 2): inhibitor; biochemical pActivity 6.15
- PTK2B (protein tyrosine kinase 2 beta): inhibitor; biochemical pActivity 7.45
- RET (ret proto-oncogene): inhibitor; biochemical pActivity 7.56
- RIOK2 (RIO kinase 2): inhibitor; biochemical pActivity 5.63
- ROCK1 (Rho associated coiled-coil containing protein kinase 1): inhibitor; biochemical pActivity 6.15
- ROCK2 (Rho associated coiled-coil containing protein kinase 2): inhibitor; biochemical pActivity 6.3
- RPS6KA1 (ribosomal protein S6 kinase A1): inhibitor; biochemical pActivity 6.1
- RPS6KA3 (ribosomal protein S6 kinase A3): inhibitor; biochemical pActivity 6.24
- RPS6KA4 (ribosomal protein S6 kinase A4): inhibitor; biochemical pActivity 6.33
- RPS6KA6 (ribosomal protein S6 kinase A6): inhibitor; biochemical pActivity 6.3
- SIK2 (salt inducible kinase 2): inhibitor; biochemical pActivity 7.22
- SIK3 (SIK family kinase 3): inhibitor; biochemical pActivity 5.96
- SLK (STE20 like kinase): inhibitor; biochemical pActivity 6.1
- STK10 (serine/threonine kinase 10): inhibitor; biochemical pActivity 6.43
- STK16 (serine/threonine kinase 16): inhibitor; biochemical pActivity 6.31
- STK3 (serine/threonine kinase 3): inhibitor; biochemical pActivity 7.84
- STK4 (serine/threonine kinase 4): inhibitor; biochemical pActivity 7.93
- TAOK1 (TAO kinase 1): inhibitor; biochemical pActivity 7.21
- TAOK3 (TAO kinase 3): inhibitor; biochemical pActivity 5.75
- TGFBR1 (transforming growth factor beta receptor 1): inhibitor; biochemical pActivity 5.76
- TNIK (TRAF2 and NCK interacting kinase): inhibitor; biochemical pActivity 5.85
- TTK (TTK protein kinase): inhibitor; biochemical pActivity 5.71
- ULK3 (unc-51 like kinase 3): inhibitor; biochemical pActivity 6.85
